Organism: Bos taurus
Source: Gene Ontology annotations
Aspect: cellular component
Evidence codes: IBA biological aspect of ancestor; IEA electronic annotation; ISS sequence or structural similarity

Genes annotated directly (8):
- APC (APC regulator of WNT signaling pathway): part of, IBA
- AXIN1 (axin 1): part of, IEA
- AXIN2 (axin 2): part of, IBA
- CACYBP (calcyclin binding protein): part of, ISS
- CTNNB1 (catenin beta 1): part of, ISS
- CTNNBIP1 (catenin beta interacting protein 1): part of, IBA; IEA
- DACT1 (dishevelled binding antagonist of beta catenin 1): colocalizes with, IEA
- GSK3B (glycogen synthase kinase 3 beta): part of, IEA

GO term: beta-catenin destruction complex
A cytoplasmic protein complex containing glycogen synthase kinase-3-beta (GSK-3-beta), the adenomatous polyposis coli protein (APC), and the scaffolding protein axin, among others; phosphorylates beta-catenin, targets it for degradation by the proteasome.
Identifier: GO:0030877
Synonyms: APC-Axin-1-beta-catenin complex; Axin-APC-beta-catenin-GSK3B complex; BDC; beta-catenin degradation complex
Parent terms: is a intracellular protein-containing complex; is a catalytic complex
